# Natural killer cell, Bone marrow, Acute Myeloid Leukemia

Organism: Homo sapiens
Source: CellMarker 2.0
Tissue: Bone marrow
Condition: Acute Myeloid Leukemia

Marker genes (1):
- NCAM1 (neural cell adhesion molecule 1): reported as CD56; experiment (PMID 33707421)

Cell Ontology: CL:0000623
Papers: Joint profiling of DNA and proteins in single cells to dissect genotype-phenotype associations in leukemia. Nature communications 2021 (PMID 33707421)
